Gene set: Spastic paraplegia 10, autosomal dominant
Species: Homo sapiens
Database: Enrichr library DisGeNET
Set type: genes associated with a disease
Resource: https://www.disgenet.org

Genes (10):
KIF5B, S100A4, KIF5C, SPAST, KIF5A, CPT1C, SLC33A1, MAD2L1BP, KIF1B, ATL1
